# Bartter disease type 4b

Organism: Homo sapiens
Source: Rat Genome Database disease ontology annotations
Evidence codes: EXP inferred from experiment; IAGP association of genotype and phenotype

A Bartter disease that has material basis in simultaneous mutation in both the CLCNKA and CLCNKB genes.

Genes annotated directly (3):
- BSND (barttin CLCNK type accessory subunit beta): IAGP from ClinVar PMID:11734858; IAGP from ClinVar PMID:19646679
- CLCNKB (chloride voltage-gated channel Kb): EXP from CTD; IAGP from OMIM; IAGP from ClinVar PMID:10831588; 7 more
- CLCNKA (chloride voltage-gated channel Ka): EXP from CTD; IAGP from ClinVar; IAGP from OMIM; 1 more

Identifier: DOID:0110146
Synonyms: BARTS4B; Bartter Syndrome, Infantile, with Sensorineural Deafness; Bartter Syndrome, Type 4B; Bartter syndrome, type 4b, digenic; BARTTER SYNDROME, TYPE 4B, NEONATAL, WITH SENSORINEURAL DEAFNESS; BARTTER SYNDROME, TYPE 4B, WITH SENSORINEURAL DEAFNESS
Parent terms: is a sensorineural hearing loss; is a Bartter disease
